Organism: Schizosaccharomyces pombe
Source: PomBase single-locus phenotype annotations

Genes whose perturbation gives this phenotype (2):
- klp5 (kinesin-8 family plus-end directed microtubule motor Klp5): klp5delta (deletion, microscopy) PMID:31427431
- dis1 (TOG/XMAP215 microtubule plus end tracking polymerase Dis1): dis1delta (deletion, microscopy) PMID:31427431

Phenotype: increased rate of mitotic spindle elongation during anaphase A
A cellular process phenotype observed in the vegetative growth phase of the life cycle in which the rate, or speed, of mitotic spindle elongation is increased during anaphase a.
Identifier: FYPO:0007071
Synonyms: increased rate of mitotic spindle elongation during anaphase A during vegetative growth; increased rate of mitotic spindle elongation during mitotic anaphase A; increased rate of mitotic spindle extension during anaphase A; increased rate of spindle elongation during anaphase A of mitosis
Parent terms: is a increased rate of mitotic spindle elongation
